GO term: ferredoxin-NADP+ reductase activity
Species: Schizosaccharomyces pombe
Database: Gene Ontology annotations
Description: Catalysis of the reaction: 2 reduced [2Fe-2S]-[ferredoxin] + NADP+ + H+ = 2 oxidized [2Fe-2S]-[ferredoxin] + NADPH.
Identifier: GO:0004324
Synonyms: ferredoxin-NADP reductase activity
Parent terms: is a ferredoxin-[NAD(P)H] reductase activity
Aspect: molecular function
Evidence codes: IDA direct assay; NAS non-traceable author statement

Genes annotated directly (1):
- arh1 (mitochondrial): enables, NAS (has input coq6; part of ubiquinone biosynthetic process); NAS (has input coq7; part of ubiquinone biosynthetic process); IDA (has input etp1) PMID:18399988; IDA (has input etp1) PMID:21536008
